# PMC8209618-CAM4-10-3839-s001.docx-2-ABL1 ABL1

Organism: Homo sapiens
Source: Enrichr library Rummagene kinases
Set type: gene sets mined from supplementary tables of open-access papers
Resource: https://rummagene.com/

Genes (24):
- ABL2 (ABL proto-oncogene 2, non-receptor tyrosine kinase)
- ACVR2A (activin A receptor type 2A)
- ADAMTS20 (ADAM metallopeptidase with thrombospondin type 1 motif 20)
- AFF1 (ALF transcription elongation factor 1)
- AFF3 (ALF transcription elongation factor 3)
- AKAP9 (A-kinase anchoring protein 9)
- AKT1 (AKT serine/threonine kinase 1)
- AKT2 (AKT serine/threonine kinase 2)
- AKT3 (AKT serine/threonine kinase 3)
- ALK (ALK receptor tyrosine kinase)
- APC (APC regulator of Wnt signaling pathway)
- AR (androgen receptor)
- ARID1A (AT-rich interaction domain 1A)
- ARID2 (AT-rich interaction domain 2)
- ARNT (aryl hydrocarbon receptor nuclear translocator)
- ASXL1 (ASXL transcriptional regulator 1)
- ATF1 (activating transcription factor 1)
- ATM (ATM serine/threonine kinase)
- ATR (ATR checkpoint kinase)
- ATRX (ATRX chromatin remodeler)
- AURKA (aurora kinase A)
- AURKB (aurora kinase B)
- AURKC (aurora kinase C)
- AXL (AXL receptor tyrosine kinase)

Study: PMC8209618
